Gene list: grid2
Organism: Homo sapiens
Source: Harmonizome dataset GeneRIF Biological Term Annotations
Set type: biological term
Association: gene-biological term associations from literature-supported statements describing functions of genes
Measurement: association by literature curation
glutamate receptor, ionotropic, delta 2. The protein encoded by this gene is a member of the family of ionotropic glutamate receptors which are the predominant excitatory neurotransmitter receptors in the mammalian brain. The encoded protein is a multi-pass membrane protein that is expressed selectively in cerebellar Purkinje cells. A point mutation in the mouse ortholog, associated with the phenotype named 'lurcher', in the heterozygous state leads to ataxia resulting from selective, cell-autonomous apoptosis of cerebellar Purkinje cells during postnatal development. Mice homozygous for this mutation die shortly after birth from massive loss of mid- and hindbrain neurons during late embryogenesis. This protein also plays a role in synapse organization between parallel fibers and Purkinje cells. Alternate splicing results in multiple transcript variants encoding distinct isoforms. Mutations in this gene cause cerebellar ataxia in humans. [provided by RefSeq, Apr 2014] (NCBI Entrez Gene Database, 2895)

Genes (2):
ELAVL2 GRID2
